# Ran mediated mitosis (M15)

Organism: Homo sapiens
Source: Blood transcription modules (Li and others, 2014)

Genes (13):
AURKA, AURKB, BUB1B, ESPL1, H2AX, KIF15, KIF2C, KPNA2, PLK1, RAN, RANBP1, TPX2, UBE2S
